Organism: Mus musculus (genes given as human orthologs)
Source: Harmonizome dataset MPO Gene-Phenotype Associations
Set type: phenotype
Association: gene-phenotype associations from phenotyping studies of knockout mice
Measurement: association by various assays depending on phenotype

Genes (76):
ABCG5, ADD1, ADD2, AHSP, ANK1, ATAD5, ATP4A, BLM, BNIP3L, CBFA2T3, CD47, CD59, CDK5RAP2, DCK, DMTN, E2F4, EPB41, EPB42, EXOC6, FECH, FLVCR1, FOXO3, FOXP3, GPI, GPRC5C,
HBA1, HK1, HYAL2, IKZF1, IL2, ITGB3, KEL, KITLG, KLF3, LAMA4, LCAT, LDHA, LGMN, LIG1, MAN2A1, MCM4, MGAT2, MIR144, MIR451A, MYB, MYO1E, NCKAP1L, NFE2L2, NPM1, PFKM,
PKLR, PRDX1, PRDX2, PRKAA1, PRKAG1, PRKG1, PURA, RASA3, RHBDF1, SGPL1, SLC11A2, SLC20A1, SLC4A1, SLC4A4, SLC7A1, SMAP1, SPTA1, SPTB, STEAP3, TF, TIPARP, TSPAN33, TTC7A, ULK1, UROS,
ZFPM1

Gene set: abnormal reticulocyte morphology
any structural anomaly of immature erythrocytes characterized by a meshlike pattern of threads and particles at the former site of the nucleus (Mammalian Phenotype Ontology, MP_0002424)
Link: http://www.informatics.jax.org/searches/Phat.cgi?id=MP:0002424
